Organism: Homo sapiens
Source: ChEA3 tissue library, colon
Content: genes co-expressed with the factor in samples of this tissue

Co-expressed genes (300):
MZF1, ARHGEF11, MCM3AP, DNHD1, DIDO1, USP19, PLEKHG3, DNAH1, DGKD, POLG, OGT, HECTD4, PAN2, BRD1, CELF1, ZNF740, GIGYF1, ZDHHC7, UBR4, KLHL36, ZNF592, UBN1, KDM3B, SRRM2, SECISBP2,
ITPR3, TSC1, MADD, LARP4B, EP400, PI4KA, HERC2, REV1, TET3, SS18L1, STK36, FNBP4, TARBP1, NUMA1, ZNF700, UBE3B, DGCR8, ZNF862, DGKQ, CCDC93, MSANTD2, ENGASE, SKIC2, MLLT6, ANKHD1,
NAA40, TNRC18, KMT2B, PPP6R2, AXIN1, SUGP2, DIP2A, MAML1, SEC31B, TEP1, WASH2P, PACS2, ZNF276, OFD1, GMEB2, UPF1, VPS26B, TRRAP, RALGAPB, CLK2, DDX17, MACROH2A1, EME2, BRD9, CICP14,
TRIM66, ABCA2, DMTF1, DNM2, TSC2, KMT2D, SFSWAP, AKAP8, SPATA13, TUBGCP6, MYO9B, USP24, CAPN10, PRRC2B, SBF1, CLUHP3, DYRK1A, IGF2R, SMCHD1, ATG2A, FAM53B, CREBBP, CFAP44, CRYGS, ZNF318,
TTC31, WDR37, ANAPC4, SLC35E2B, NSUN5P1, ADNP, SETD2, ZCCHC14, CTBP1, NSD2, TRIO, TBC1D9B, CROCC, AHSA2P, NSD3, STAG3L5P, MYO18A, EDC4, UVSSA, FAM117B, VPS8, ARHGEF2, CCNL2, ACAP3, ZNF746,
SEC16A, RAB11FIP4, ACAD8, AARS2, LRP5L, CEP95, SRSF4, PCNT, ZC3H11A, STAG3L3, VWA8, USP7, AFDN, CABIN1, SP1, PLEKHH1, RP11-2C24.9, PPP1R26, MSL1, GBF1, FAM199X, TRIM25, CMTR1, MTOR, VPS13D,
INTS1, NPHP4, ZDHHC23, FARP2, TATDN2, LSM14B, ANAPC2, SPEN, INPP4A, UBN2, KDM2A, RABL6, NOTCH1, GNRH1, SMG5, RASA2, PKD1P6, CAPN15, DDX5, NUTM2G, PPIP5K1, CHKB-CPT1B, TRIM11, PUM2, MAST2,
WASH6P, LMTK2, INO80, STK11, PPM1A, SDHAP2, NPIPA1, SRSF6, RETREG2, ARHGEF10L, GAK, FLII, AKAP17A, PLXNB1, EZH1, DYNC1H1, HNRNPH1, C2CD5, ZNF202, ZSCAN29, KANSL3, DCAF8, RBM26, ABR, GBA2,
SELENOO, NUP214, PCMTD2, NR2C2, UBP1, KANSL1, ZFC3H1, MICAL3, HERC1, TAF4, ZNF75D, VPS16, KDM5A, DHX34, GOLGA3, KDM4B, RXRA, STAG3, SAFB2, KDM4A, SETD5, LETM1, SNRNP200, PDXK, COP1,
ZNF516, SLC9A8, OSBPL11, GTF3C1, FAN1, ZKSCAN1, PNKP, PYGO2, KAT8, RCCD1, POGZ, RBM10, JMJD7-PLA2G4B, NOP9, IGIP, KIAA2013, SMG1, ZBED4, NBPF10, LLGL2, VPS4A, PTPRF, THOC1, AC093162.5, ZFP62,
SPG11, MTMR4, FAM156A, UHRF2, SLC26A1, ABCC3, KDM5C, HIRA, LTB4R2, GSE1, PHYKPL, PCGF3, TMEM63A, NKTR, LFNG, PHF8, RP11-213G2.3, PILRB, SON, STK38, PPP1R21, RBM19, AP3D1, TSSK4, DENND4B,
KMT2C, TPCN1, ATXN1L, UBR2, CCT6A3P, SMURF1, DCAF5, TBC1D3L, PCF11, PURB, PCNX3, HUWE1, GOLGA8N, EML4, KLF12, PKD1, MAU2, WDR26, MAGI3, WASH5P, CAMK2G, SUN2, CARS2, AP2A2, MAN2A2

Transcription factor: ZXDC (ZXD family zinc finger C)
